Organism: Caenorhabditis elegans
Source: WormEnrichr library Anatomic Associations WormBase 2018
Set type: genes associated with an anatomical structure

Genes (43):
ace-2, add-1, cam-1, ceh-14, cfi-1, cho-1, deg-1, deg-3, dkf-1, dop-5, egl-5, flp-11, flp-20, glr-1, glr-2, goa-1, gpa-16, inx-13, inx-19, inx-7, kel-8, mab-21, mab-9, mec-6, mps-3,
mps-4, mpz-1, ncam-1, nhr-83, nmr-1, pdfr-1, pnc-1, rab-6.1, rig-1, rig-6, seb-3, ser-2, unc-17, unc-3, unc-36, unc-8, unc-9, vab-15

Gene set: PVCL(WBbt:0004094)
